GO term: tissue morphogenesis
Species: Caenorhabditis elegans
Database: Gene Ontology annotations
Description: The process in which the anatomical structures of a tissue are generated and organized.
Identifier: GO:0048729
Parent terms: is a anatomical structure morphogenesis; part of tissue development
Child terms with annotated genes: morphogenesis of an epithelium (54); ectodermal digestive tract development (6); mesoderm morphogenesis (15)
Aspect: biological process
Evidence codes: IGI genetic interaction; IMP mutant phenotype

Genes annotated directly (1):
- eya-1 (Protein phosphatase eya-1): involved in, IGI with vab-3 PMID:16154558; IMP PMID:16154558

Further genes annotated to more specific terms (73):
sdn-1, wve-1, gck-1, ceh-34, sqv-1, arx-5, lin-18, sqv-4, paf-2, erm-1, sem-4, arx-6, vab-1, sqv-3, fozi-1, alr-1, dgn-2, swsn-1, mig-5, vha-16, kal-1, unc-62, ceh-51, arx-7, rsf-1,
arx-4, bus-18, efn-4, magu-2, bus-1, arx-2, cogc-1, toca-2, toca-1, vang-1, let-381, exc-6, apx-1, C39F7.5, tbx-35, hlh-8, eff-1, wsp-1, xnp-1, ceh-20, dgn-1, ccm-3, let-653, sem-2, sqv-8,
mab-20, gck-3, sqv-5, gpn-1, mrck-1, bar-1, sys-1, sqv-2, vab-23, exc-9, cdh-1, cdc-42, dsh-1, rig-6, arx-1, drag-1, end-3, sqv-7, pop-1, sqv-6, dsh-2, gex-3, cdh-3
